decreased protein localization to mitotic spindle pole body during anaphase
Schizosaccharomyces pombe, PomBase single-locus phenotype annotations

A cell phenotype observed in the vegetative growth phase of the life cycle in which the localization of a protein to the mitotic spindle pole body is decreased during anaphase.

Identifier: FYPO:0005211
Synonyms: decreased protein localisation to mitotic spindle pole body during anaphase; decreased protein localization to mitotic SPB during anaphase; decreased protein localization to mitotic spindle pole body during mitotic anaphase; decreased protein localization to spindle pole body during anaphase during vegetative growth; reduced protein localization to mitotic spindle pole body during anaphase
Parent terms: is a decreased protein localization to mitotic spindle pole body during mitosis
Child terms with annotated genes: decreased protein localization to mitotic spindle pole body during anaphase B (1)

Genes whose perturbation gives this phenotype (2):
- etd1 (Spg1-binding protein Etd1): etd1delta (deletion, microscopy) PMID:20876564
- mad1 (mitotic spindle checkpoint protein Mad1): mad1-KAKA (amino_acid_mutation, Not assayed or wild type, microscopy) PMID:26258632
